# Perineural cell - Large Intestine

Organism: Homo sapiens
Source: Enrichr library HuBMAP ASCTplusB augmented 2022
Set type: marker genes of a cell type
Resource: https://hubmapconsortium.github.io/ccf-asct-reporter/

Genes (101):
CD34, RP11-270B14.1, RP11-270C12.3, RP11-270F18.2, RP11-270L13.1, RP11-270M14.1, RP11-271C24.3, RP11-271K11.1, RP11-271K11.5, RP11-271K11.6, RP11-272G22.1, RP11-272G22.2, RP11-272G22.3, RP11-272J7.6, RP11-272L13.2, RP11-272L13.4, RP11-272M24.2, RP11-272P10.3, RP11-273P3.1, RP11-274B18.3, RP11-274B21.1, RP11-274B21.12, RP11-274B21.13, RP11-274B21.2, RP11-274B21.3,
RP11-274B21.4, RP11-274B21.5, RP11-274E6.1, RP11-274E7.1, RP11-274E7.2, RP11-274J15.2, RP11-281B1.2, RP11-281H11.2, RP11-281J9.1, RP11-281O15.2, RP11-281O15.5, RP11-281O15.7, RP11-281P11.1, RP11-282M16.1, RP11-282M24.1, RP11-283C24.2, RP11-284B18.3, RP11-284H12.1, RP11-284L19.1, RP11-285A15.1, RP11-285M22.2, RP11-286B5.1, RP11-286H14.1, RP11-286H14.2, RP11-286H14.4,
RP11-286N22.8, RP11-287D1.3, RP11-287F9.1, RP11-287J9.1, RP11-288C17.1, RP11-288C17.3, RP11-288D15.1, RP11-288E14.2, RP11-288G3.3, RP11-288G3.4, RP11-288H12.3, RP11-288K12.1, RP11-289A15.1, RP11-289E15.1, RP11-289I10.2, RP11-289I10.3, RP11-289K10.1, RP11-28B23.1, RP11-28O3.1, RP11-28P17.3, RP11-290D2.5, RP11-290H9.2, RP11-290I21.2, RP11-290L1.4, RP11-290L1.6,
RP11-290L1.7, RP11-290L7.3, RP11-290L7.5, RP11-290O12.1, RP11-290P14.2, RP11-291C6.1, RP11-291H24.1, RP11-291L19.1, RP11-291L22.9, RP11-291O7.1, RP11-292B8.2, RP11-292I17.1, RP11-292K15.1, RP11-292K15.2, RP11-293A21.2, RP11-293B20.2, RP11-293B7.1, RP11-293D9.2, RP11-293F5.8, RP11-293G6__B.8, RP11-293I14.2, RP11-293K19.1, RP11-294C11.1, RP11-294C11.10, RP11-294C11.11,
RP11-294C11.3
